Organism: Homo sapiens
Source: Harmonizome dataset Pathway Commons Protein-Protein Interactions
Set type: interacting protein
Association: protein-protein associations from low-throughput or high-throughput protein-protein interaction data
Measurement: association by data aggregation

Genes (41):
TSPAN7, EPAS1, PARK7, NUDC, BBS12, UBC, CCT4, EXOC7, BHMT, ACTB, MKKS, EIF3A, BBS7, CCT3, EEF1A1, BBS5, FLOT1, CCDC28B, FHOD1, BBS2, TTC8, ALDOB, GLIS2, NUDCD3, BBS10,
ARL6, BBS4, TM4SF20, HSCB, RAB3IP, PCM1, PAX2, OSBPL10, BBS9, KRT18, DCTN1, TCP1, CALCA, KEAP1, CCT2, BBIP1

Set: BBS1
Bardet-Biedl syndrome 1. Mutations in this gene have been observed in patients with the major form (type 1) of Bardet-Biedl syndrome. The encoded protein may play a role in eye, limb, cardiac and reproductive system development. [provided by RefSeq, Jul 2008] (NCBI Entrez Gene Database, 582)
Link: http://www.ncbi.nlm.nih.gov/gene/582
